CNOT8 (CCR4-NOT transcription complex subunit 8)
Homo sapiens, TFLink, small-scale evidence

Targets (3):
- MSMB (microseminoprotein beta): inferred by curator [TRRUST]; PMID 15937477, 29087512
- PMP22 (peripheral myelin protein 22): inferred by curator [TRRUST]; PMID 15937477, 29087512
- PXMP2 (peroxisomal membrane protein 2): inferred by curator [TRRUST]; PMID 15937477, 29087512
